Organism: Xenopus tropicalis
Source: Gene Ontology annotations
Aspect: molecular function
Evidence codes: IEA electronic annotation

Genes annotated directly (2):
- ccl19: enables, IEA
- ccl20: enables, IEA

Further genes annotated to more specific terms (27):
ccl4, cxcl9, LOC101733569, xcl1, cxcl10, LOC100490971, cxcl11, cxcl14, ccl27, ccl20.2, cxcl12, LOC100491460, cxcl8b, ccl5, ccl25, ccl14, cxcl8a, nes, cxcl13, ccl20a, cxcl2, cxcl8b.2, cxcl16, LOC105946710, LOC100493779,
ccl28, cxcl8a.2

GO term: chemokine receptor binding
Binding to a chemokine receptor.
Identifier: GO:0042379
Parent terms: is a G protein-coupled receptor binding; is a cytokine receptor binding
Child terms with annotated genes: chemokine activity (28); CCR chemokine receptor binding (1)
